Set: regulation of cell communication (GO:0010646)
Species: Caenorhabditis elegans
Database: WormEnrichr library GO Biological Process GeneRIF Predicted zscore
Set type: genes predicted for the term from their co-expression with genes already linked to it

Genes (200):
nssp-70 lgc-58 H11E01.3 gpa-7 H10D18.1 npr-18 T27A10.2 unc-80 pghm-1 daf-19 unc-103 snet-1 bbs-8 tyra-3 rbf-1 T13A10.2 F54G2.1 ilcr-1 npr-16 npr-2 tax-6 dop-2 rgs-6 glc-3 cmk-1
unc-25 nep-21 unc-2 F32B5.7 B0198.3 scd-2 glr-5 pdf-1 daf-37 sad-1 lim-4 che-2 zfh-2 pde-4 F57C7.4 Y54G2A.26 cest-19 flp-1 tmc-1 ceh-24 unc-41 unc-13 plx-2 dmsr-8 tpa-1
lge-1 npr-7 ptl-1 gcy-32 gfrl-1 nrx-1 madd-4 kin-1 unc-18 gcy-8 unc-86 lgc-39 syd-1 unc-53 twk-17 unc-104 F10E7.9 exp-2 arcp-1 marc-5 dop-1 amt-3 pdfr-1 frm-8 prhg-1
mec-1 dgk-1 exc-7 nca-2 unc-79 acy-2 Y73F8A.5 ckr-2 frm-3 lgc-4 rab-3 mec-7 W05F2.7 snn-1 nlp-14 cdka-1 eat-4 jnk-1 ssr-2 sol-1 mec-18 qui-1 Y9C2UA.1 K02F2.5 mpz-1
mig-39 cab-1 znf-474 unc-58 egl-21 pde-3 K09E4.4 trk-1 drn-1 mgl-3 C29H12.6 shw-1 ZK265.7 shk-1 tmem-132 bug-1 cha-1 srsy-2 olrn-1 seb-3 ZC581.9 frpr-9 tag-180 F28E10.1 osm-5
unc-9 ift-139 unc-14 K05F1.6 abts-3 lev-10 rimb-1 mec-4 egl-2 sipa-1 sul-2 kvs-2 tbc-8 pll-1 H10E21.5 twk-2 flp-9 snt-4 dgk-5 glb-25 pgal-1 ubc-17 F21D12.3 nrsn-1 gbb-2
mfsd-6 jip-1 trp-2 kcnl-3 lad-2 ptp-3 cpna-5 sphr-1 glr-1 kvs-3 plc-1 gbb-1 rhgf-1 ptp-1 ncx-4 clh-2 VM106R.1 T28D6.4 unc-36 che-12 kcnl-1 gpr-158 sbt-1 F20A1.4 nlp-99
T28D6.5 unc-7 aex-3 dop-5 lron-5 lgc-56 apt-9 R13H7.2 ida-1 unc-1 fmil-1 ZC443.4 ser-2 lron-6 C03H5.6 gar-2 unc-10 daf-5 tbc-18 tbc-16 T06G6.3 pde-1 DH11.5 nep-11 mapk-15
